Organism: Rattus norvegicus
Source: Gene Ontology annotations
Aspect: molecular function
Evidence codes: IBA biological aspect of ancestor; IDA direct assay; IEA electronic annotation; IMP mutant phenotype; IPI physical interaction; ISO sequence orthology; ISS sequence or structural similarity

Genes annotated directly (13):
- Lgals1 (galectin 1): enables, IDA PMID:1955484; IBA
- Nucleolin (nucleolin multifunctional protein): enables, IDA PMID:8583499
- Itga7 (integrin subunit alpha 7): contributes to, ISO | enables, IDA PMID:1315319; IDA PMID:16282198
- Gpc1 (glypican 1): enables, ISS; ISO
- Lgals3 (galectin 3): enables, IBA; ISO
- Lypd3 (Ly6/Plaur domain containing 3): enables, IDA PMID:15729693
- Itga9 (integrin subunit alpha 9): enables, IDA PMID:8020590
- Dag1 (dystroglycan 1): enables, IDA PMID:8996823; IEA; ISO
- Itga2 (integrin subunit alpha 2): enables, IMP PMID:10082128
- Adgrg6 (adhesion G protein-coupled receptor G6): enables, IBA; ISO
- Itga6 (integrin subunit alpha 6): enables, IPI with Lama3 PMID:16608848
- Itga3 (integrin subunit alpha 3): enables, IDA PMID:1835909; IMP PMID:2223092
- Itgb1 (integrin subunit beta 1): contributes to, ISO | enables, IDA PMID:1835909; IMP PMID:18635166

Genes annotated directly: enables, ISO (11):
Adam9 Fkrp Ctss Tinagl1 B4galt1 C20h6orf15 Lrrc15 Ache Nid1 Plekha2 Grm1

Genes annotated directly: enables, IEA; ISO (4):
Bcam Rpsa Ssc5d Thbs1

Further genes annotated to more specific terms (4):
- Pxdn (peroxidasin)
- Shh (sonic hedgehog signaling molecule)
- Slit2 (slit guidance ligand 2)
- Thbs4 (thrombospondin 4)

GO term: laminin binding
Binding to a laminin, a major glycoprotein constituent of the basement membrane of cells.
Identifier: GO:0043236
Parent terms: is a protein binding; is a extracellular matrix binding
Child terms with annotated genes: laminin-1 binding (6)
